# double-strand break repair via homologous recombination

Organism: Dictyostelium discoideum
Source: Gene Ontology annotations
Aspect: biological process
Evidence codes: IBA biological aspect of ancestor; IEA electronic annotation; IMP mutant phenotype; ISS sequence or structural similarity

The error-free repair of a double-strand break in DNA in which the broken DNA molecule is repaired using homologous sequences. A strand in the broken DNA searches for a homologous region in an intact chromosome to serve as the template for DNA synthesis. The restoration of two intact DNA molecules results in the exchange, reciprocal or nonreciprocal, of genetic material between the intact DNA molecule and the broken DNA molecule.

Genes annotated directly (12):
- blm (ATP-dependent DNA helicase RecQ family protein): involved in, IBA; IEA
- DDB_G0268092 (hypothetical protein): involved in, ISS; IBA
- DDB_G0270428 (hypothetical protein): involved in, IEA
- DDB_G0273139 (hypothetical protein): acts upstream of or within, ISS | involved in, IEA
- DDB_G0273611 (hypothetical protein): acts upstream of or within, ISS | involved in, IEA
- DDB_G0276689 (hypothetical protein): involved in, IEA
- DDB_G0289341 (hypothetical protein): involved in, IEA; IBA
- DDB_G0293414 (hypothetical protein): involved in, IEA; IBA
- ercc4 (DNA excision repair protein 4): acts upstream of or within, IMP PMID:19763158 | involved in, IBA
- exo1 (5'3'-exonuclease N- and I-domain-containing protein): acts upstream of or within, IMP (part of asexual reproduction) PMID:21536833
- mcm8 (MCM family protein): involved in, IEA
- xrcc2 (AAA ATPase domain-containing protein): involved in, IEA; IBA

Genes annotated directly: involved in, IBA (26):
- DDB_G0269406 (hypothetical protein)
- DDB_G0272384 (ATP-dependent DNA helicase RecQ family protein)
- DDB_G0274195 (hypothetical protein)
- DDB_G0274351 (5'-3' exonuclease domain-containing protein)
- DDB_G0277533 (WD40 repeat-containing protein)
- DDB_G0279223 (OB fold-containing protein, nucleic acid binding)
- DDB_G0279231 (hypothetical protein)
- DDB_G0285287 (hypothetical protein)
- DDB_G0285657 (hypothetical protein)
- DDB_G0287069 (hypothetical protein)
- DDB_G0287071 (hypothetical protein)
- DDB_G0287633 (DSS1/SEM1 family protein)
- DDB_G0293300 (hypothetical protein)
- DDB_G0293624 (hypothetical protein)
- exdl2A (3'-5' exonuclease domain-containing protein)
- exdl2B (3'-5' exonuclease domain-containing protein)
- hus1 (checkpoint clamp complex protein)
- mcm9 (MCM family protein)
- mre11 (3'-5' exonuclease)
- polZ (DNA polymerase zeta catalytic subunit)
- ppp4C (protein phosphatase 4 catalytic subunit)
- rad54b (CHR group protein)
- rfa1 (OB fold-containing protein, nucleic acid binding)
- smc5 (AAA ATPase domain-containing protein)
- smc6 (AAA ATPase domain-containing protein)
- wrn (ATP-dependent DNA helicase RecQ family protein)

Further genes annotated to more specific terms (22):
- cdc45 (cell division cycle protein 45)
- DDB_G0274275 (hypothetical protein)
- DDB_G0274841 (hypothetical protein)
- DDB_G0276977 (hypothetical protein)
- DDB_G0279107 (hypothetical protein)
- DDB_G0283099 (HEAT repeat-containing protein)
- DDB_G0284139 (hypothetical protein)
- DDB_G0284175 (hypothetical protein)
- DDB_G0284227 (hypothetical protein)
- DDB_G0284387 (hypothetical protein)
- DDB_G0284507 (hypothetical protein)
- gins2 (GINS complex subunit 2)
- gins4 (GINS complex subunit 4)
- mcm2 (MCM family protein)
- mcm3 (MCM family protein)
- mcm4 (MCM family protein)
- mcm5 (MCM family protein)
- mcm6 (MCM family protein)
- mcm7 (MCM family protein)
- mus81 (crossover junction endonuclease)
- rad54 (CHR group protein)
- xrcc3 (AAA ATPase domain-containing protein)

Identifier: GO:0000724
Synonyms: HDR; homologous recombinational repair; homology-directed repair; HRR; Rad51-dependent recombinational repair; Rhp51-dependent recombinational repair
Parent terms: is a recombinational repair; is a double-strand break repair
Child terms with annotated genes: double-strand break repair via break-induced replication (14); double-strand break repair via synthesis-dependent strand annealing (7); replication-born double-strand break repair via sister chromatid exchange (3)
